Organism: Mus musculus
Source: Alliance of Genome Resources disease annotations
Evidence codes: IEA electronic annotation

Associated genes (1):
- Sox18 (SRY (sex determining region Y)-box 18): implicated via orthology, IEA based on SOX18 (Hsa)

Disease: hypotrichosis-lymphedema-telangiectasia-renal defect syndrome
A syndrome characterized by onset in childhood of progressive hypotrichosis, lymphedema, telangiectasia, and renal defects that has material basis in heterozygous mutation in the SOX18 gene on chromosome 20q13.33.
Identifier: DOID:0111360
Synonyms: cutaneous telangiectasia, sparse hair and membranoproliferative glomerulonephritis; glomerulonephritis, sparse hair, telangiectases; glomerulonephritis with sparse hair and telangiectases; HLT-renal defect syndrome; HLTRS; hypotrichosis-lymphedema-telangiectasia-membranoproliferative glomerulonephritis syndrome
Parent terms: is a autosomal dominant disease; is a hypotrichosis-lymphedema-telangiectasia syndrome; is a syndrome; is a membranoproliferative glomerulonephritis; is a alopecia
